Organism: Xenopus laevis
Source: Alliance of Genome Resources disease annotations
Evidence codes: IEA electronic annotation

Associated genes (1):
- ak7.S (adenylate kinase 7 S homeolog): implicated via orthology, IEA based on AK7 (Hsa)

Disease: spermatogenic failure 27
A spermatogenic failure characterized by multiple morphologic abnormalities of the sperm flagella, loss of the central pair of microtubules, loss of the inner dynein arms, and peripheral doublet disorganization of the flagella that has material basis in homozygous or compound heterozygous mutation in AK7 on chromosome 14q32.2.
Identifier: DOID:0111928
Synonyms: AK7-RELATED CONDITION; SPGF27
Parent terms: is a autosomal recessive disease; is a spermatogenic failure
